etioplast membrane
Arabidopsis thaliana, Gene Ontology annotations

Either of the lipid bilayers that surround a etioplast and form the etioplast envelope.

Identifier: GO:0034426
Parent terms: is a plastid membrane; part of etioplast envelope
Aspect: cellular component
Evidence codes: IEA electronic annotation; ISS sequence or structural similarity

Genes annotated directly (1):
- OEP16-1 (outer plastid envelope protein 16-1): located in, IEA

Genes annotated directly: located in, ISS; IEA (4):
AT1G76405, AT5G42960, AT1G20816, AT1G45170
